Therapeutic Target Database, clinical trial target

Drugs by highest clinical status
Phase 3: SD-6010 (inhibitor); MPL-S (modulator); Curcumin (inhibitor)
Phase 2/3: Pimagedine HCl (inhibitor)
Phase 2: GW274150 (modulator); BXT-51072 (modulator); HP-228 (modulator); CR-3294 (inhibitor); KD-7040 (inhibitor)
Phase 1/2: LT-1951 (modulator)
Phase 1: Aminoguanidine (inhibitor)
Discontinued in Phase 1: NOStentin (modulator); ONO-1714 (modulator)
Terminated: L-NIL (inhibitor)
Investigative: 6-(4-Fluorobutyl)-4-methylpyridin-2-amine (inhibitor); PIBTU (inhibitor); L-Thiocitrulline (inhibitor); 6-methyl-5,6-dihydro-4H-1,3-thiazin-2-amine (inhibitor); 1-(6-Amino-4-methylpyridin-2-yl)propan-2-ol (inhibitor); (4S,5S)-4,5-Dipropyl-oxazolidin-(2Z)-ylideneamine (inhibitor); Thiocoumarin (inhibitor); (4S,5R)-4,5-Dipropyl-oxazolidin-(2Z)-ylideneamine (inhibitor); N-benzylacetimidamide hydrobromide (inhibitor); CDDO (inhibitor); 4-Methyl-6-(2-methylprop-1-enyl)pyridin-2-amine (inhibitor); [1,5]Thiazocan-(4E)-ylideneamine (inhibitor); Oxazolidin-(2Z)-ylideneamine (inhibitor); 5-Methyl-4-propyl-pyrrolidin-(2Z)-ylideneamine (inhibitor); SKLB-010 (modulator); BYK-191023 (inhibitor); KD-7332 (inhibitor); 4r-Fluoro-N6-Ethanimidoyl-L-Lysine (inhibitor); 3-Butyl-[1,4]oxazepan-(5Z)-ylideneamine (inhibitor); (S)-N-(1-phenylethyl)acetimidamide hydrobromide (inhibitor); (E)-4-Methyl-6-(prop-1-enyl)pyridin-2-amine (inhibitor); 4,5,6,7-tetrafluoro-3-perfluorophenyl-1H-indazole (inhibitor); (S)-2-Amino-6-[(E)-ethylimino]-hexanoic acid (inhibitor); 4-(1H-IMIDAZOL-1-YL)PHENOL (inhibitor); Aminothiazoline (inhibitor); 4-Isopropyl-pyrrolidin-(2Z)-ylideneamine (inhibitor); 4-[(2-Methyl-1H-imidazol-1-yl)methyl]pyridine (inhibitor); 3-Butyl-[1,4]thiazepan-(5E)-ylideneamine (inhibitor); ((E)-7-But-2-enyl)-azepan-(2Z)-ylideneamine (inhibitor); N,N-dimethylarginine (inhibitor); 4-Ethyl-oxazolidin-(2Z)-ylideneamine (inhibitor); Azonan-(2Z)-ylideneamine (inhibitor); [1,4]Oxazepan-(5E)-ylideneamine (inhibitor); 7-Butyl-azepan-(2Z)-ylideneamine (inhibitor); 5-Ethyl-4-propyl-pyrrolidin-(2Z)-ylideneamine (inhibitor); 5-Ethyl-oxazolidin-(2Z)-ylideneamine (inhibitor); 4-Methyl-5-propyl-pyrrolidin-(2Z)-ylideneamine (inhibitor); 5-Methyl-oxazolidin-(2Z)-ylideneamine (inhibitor); AR-C102222 (inhibitor); 5-Bromomethyl-oxazolidin-(2Z)-ylideneamine (inhibitor); (4S,5S)-4,5-Diethyl-oxazolidin-(2Z)-ylideneamine (inhibitor); Octahydro-isoindol-(1Z)-ylideneamine (inhibitor); 3-(2-Amino-ethyl)-5-imino-[1,4]oxazepane (inhibitor); 4-Butyl-thiazolidin-(2E)-ylideneamine (inhibitor); 3-Isobutyl-[1,4]thiazepan-(5E)-ylideneamine (inhibitor); 4-Methyl-oxazolidin-(2Z)-ylideneamine (inhibitor); (R)-3-Propyl-[1,4]thiazepan-(5E)-ylideneamine (inhibitor); (4S,5R)-4,5-Dimethyl-oxazolidin-(2Z)-ylideneamine (inhibitor); 3-Propyl-[1,4]thiazepan-(5E)-ylideneamine (inhibitor); 4,5,6,7-tetrafluoro-3-methyl-1H-indazole (inhibitor); Ethylisothiourea (inhibitor); 2-(2-Amino-ethyl)-7-imino-azepane (inhibitor); 4-Ethyl-3-methyl-pyrrolidin-(2Z)-ylideneamine (inhibitor); Azocan-(2Z)-ylideneamine (inhibitor); 3,4-Dihydro-1H-quinolin-(2E)-ylideneamine (inhibitor); 3-(2-Nitro-ethyl)-[1,4]oxazepan-(5Z)-ylideneamine (inhibitor); N-Omega-Propyl-L-Arginine (inhibitor); AR-C133057XX (inhibitor); (4S,5R)-4,5-Diethyl-oxazolidin-(2Z)-ylideneamine (inhibitor); 5-Nitroindazole (inhibitor)
Investigative: 6-Nitroindazole (inhibitor); 6-isobutyl-4-methylpyridin-2-amine (inhibitor); 7-Methyl-[1,4]thiazepan-(5E)-ylideneamine (inhibitor); 2-Aminothiazoline (inhibitor); (5-Imino-[1,4]thiazepan-3-yl)-methanol (inhibitor); L-NIO (inhibitor); 4-Ethyl-pyrrolidin-(2Z)-ylideneamine (inhibitor); 4-methyl-6-propylpyridin-2-amine (inhibitor); [1,4]Thiazepan-(3E)-ylideneamine (inhibitor); 7-(2-Nitro-ethyl)-azepan-(2Z)-ylideneamine (inhibitor); 3-Bromo-1H-indazole-7-carbonitrile (inhibitor); 2-Amino-5-(N-nitro-guanidino)-pentanoic acid (inhibitor); 4,5-Dimethyl-pyrrolidin-(2Z)-ylideneamine (inhibitor); 7-nitro-1H-indazole (inhibitor); (6r,1'r,2's)-5,6,7,8 Tetrahydrobiopterin (inhibitor); Resveratrol Potassium4,-Sulfate (inhibitor); N5-(1-iminopropyl)-L-ornithine (inhibitor); (S)-3-Propyl-[1,4]thiazepan-(5E)-ylideneamine (inhibitor); 6-(2-Fluoropropyl)-4-methylpyridin-2-amine (inhibitor); Azepan-(2Z)-ylideneamine (inhibitor); 6-(3-Fluoropropyl)-4-methylpyridin-2-amine (inhibitor); 3-Methyl-[1,4]thiazepan-(5E)-ylideneamine (inhibitor); 3-Ethyl-[1,4]thiazepan-(5E)-ylideneamine (inhibitor); 1400W (inhibitor); Pyrrolidin-(2Z)-ylideneamine (inhibitor); Piperidin-(2E)-ylideneamine (inhibitor); 4-Methyl-piperidin-(2E)-ylideneamine (inhibitor); 5-Methyl-pyrrolidin-(2Z)-ylideneamine (inhibitor); N-omega-allyl-L-arginine (inhibitor); THIOCITRULLINE (inhibitor); 7,8-dihydrobiopterin (inhibitor); 3,4-Dimethyl-pyrrolidin-(2Z)-ylideneamine (inhibitor); N-Omega-Hydroxy-L-Arginine (inhibitor); N5-(1-iminobutyl)-L-ornithine (inhibitor); [1,4]Oxazepan-(3E)-ylideneamine (inhibitor); 4-Methyl-pyrrolidin-(2Z)-ylideneamine (inhibitor); (5S,6R)-[Octahydro-quinolin-(2E)-ylidene]amine (inhibitor); N-omega-propargyl-L-arginine (inhibitor); N5-(1-iminobut-3-enyl)-L-ornithine (inhibitor); Hexahydro-cyclopenta[c]pyrrol-(1Z)-ylideneamine (inhibitor); [1,3]Oxazinan-(2E)-ylideneamine (inhibitor); [1,4]Thiazepan-(5E)-ylideneamine (inhibitor); (S)-2-Amino-5-(N-methyl-guanidino)-pentanoic acid (inhibitor); 2-amino-4-methylpyridine (inhibitor); [1,3]Thiazinan-(2E)-ylideneamine (inhibitor); (5S,6S)-[Octahydro-quinolin-(2E)-ylidene]amine (inhibitor); 2-Methyl-[1,4]thiazepan-(5E)-ylideneamine (inhibitor); (S)-6-Amino-2-(2-imino-ethylamino)-hexanoic acid (inhibitor); N-(5-Amino-6-oxo-heptyl)-acetamidine (inhibitor); 3-bromo-7-nitro-1H-indazole (inhibitor); 3-Methyl-pyrrolidin-(2Z)-ylideneamine (inhibitor); 4-Ethyl-5-methyl-pyrrolidin-(2Z)-ylideneamine (inhibitor); 5-Ethyl-4-methyl-pyrrolidin-(2Z)-ylideneamine (inhibitor); Heme (inhibitor); B-Octylglucoside (inhibitor)

Function: Produces nitric oxide (NO) which is a messenger molecule with diverse functions throughout the body. In macrophages, NO mediates tumoricidal and bactericidal actions. Also has nitrosylase activity and mediates cysteine S-nitrosylation of cytoplasmic target proteins such PTGS2/COX2 (By similarity). As component of the iNOS-S100A8/9 transnitrosylase complex involved in the selective inflammatory stimulus-dependent S-nitrosylation of GAPDH on 'Cys-247' implicated in regulation of the GAIT complex activity and probably multiple targets including ANXA5, EZR, MSN and VIM. Involved in inflammation, enhances the synthesis of proinflammatory mediators such as IL6 and IL8.
EC number: EC 1.14.13.39
Class: Paired donor oxygen oxidoreductase
Synonyms: iNOS; Peptidyl-cysteine S-nitrosylase NOS2; Nitric oxide synthase, inducible; NOS2A; NOS type II; Inducible NOS; Inducible NO synthase; Hepatocyte NOS; HEP-NOS
Gene: NOS2
Target: Nitric-oxide synthase inducible (NOS2)
